Organism: Bos taurus
Source: Gene Ontology annotations
Aspect: biological process
Further genes annotated only to more specific terms: 335
Evidence codes: IBA biological aspect of ancestor; IEA electronic annotation

Genes annotated directly (3):
- CNKSR1 (connector enhancer of kinase suppressor of Ras 1): involved in, IBA
- CNKSR2 (connector enhancer of kinase suppressor of Ras 2): involved in, IBA
- CRK (CRK proto-oncogene, adaptor protein): involved in, IBA; IEA

Genes annotated directly: involved in, IEA (7):
LRP4, AXL, CRKL, DOK7, FNTA, MUSK, RAC1

GO term: enzyme-linked receptor protein signaling pathway
The series of molecular signals initiated by an extracellular ligand binding to a receptor on the surface of the target cell, where the receptor possesses catalytic activity or is closely associated with an enzyme such as a protein kinase, and ending with the regulation of a downstream cellular process, e.g. transcription.
Identifier: GO:0007167
Synonyms: enzyme linked receptor protein signaling pathway; enzyme linked receptor protein signalling pathway
Parent terms: is a cell surface receptor signaling pathway
Child terms with annotated genes: receptor guanylyl cyclase signaling pathway (9); cell surface receptor protein tyrosine kinase signaling pathway (234); cell surface receptor protein serine/threonine kinase signaling pathway (97); leukemia inhibitory factor signaling pathway (5)
